Leber congenital amaurosis 10
Mus musculus, Alliance of Genome Resources disease annotations

A Leber congenital amaurosis that is characterized by severe infantile-onset cone-rod dystrophy with high hyperopia and severe ERG abnormalities and has material basis in mutation in the CEP290 gene on chromosome 12q21.32.

Identifier: DOID:0110291
Synonyms: LCA10
Parent terms: is a monogenic disease; is a Leber congenital amaurosis
Evidence codes: IEA electronic annotation; TAS traceable author statement

Associated genes (1):
- Cep290 (centrosomal protein 290): implicated, TAS (Cep290<rd16>) PMID:21245082; TAS (Cep290<rd16>) PMID:17898177 | implicated via orthology, IEA based on CEP290 (Hsa)
